Organism: Danio rerio
Source: Alliance of Genome Resources curated wild-type expression
Aspect: zebrafish anatomy

Genes expressed here (54):
- fosab (Fos proto-oncogene, AP-1 transcription factor subunit b): (Adult, RNA in situ) PMID:28502661
- nos1 (nitric oxide synthase 1 (neuronal)): (Adult, RNA in situ) PMID:28951000
- mchr1a (melanin-concentrating hormone receptor 1a): (Adult, RNA in situ) PMID:19827161
- pmchl (pro-melanin-concentrating hormone, like): (Hatching:Long-pec, RNA in situ) PMID:19827161; (Adult, RNA in situ) PMID:31030196
- dre-mir-139 (microRNA 139): (Adult, RNA in situ) PMID:17711588
- hsd11b2 (hydroxysteroid 11-beta dehydrogenase 2): (Adult, RNA in situ) PMID:23042946
- setd5 (SET domain containing 5): (Adult, RNA in situ) PMID:36613611
- pgr (progesterone receptor): (Adult, immunohistochemistry) PMID:22140581
- slc6a3 (solute carrier family 6 member 3): (Adult, RNA in situ) PMID:17941721; (Larval:Protruding-mouth, RNA in situ) PMID:15845104; 1 more
- dre-mir-153a (microRNA 153a): (Adult, RNA in situ) PMID:17711588
- zbtb18 (zinc finger and BTB domain containing 18): (Adult, RNA in situ) PMID:26107416
- ascl1a (achaete-scute family bHLH transcription factor 1a): (Adult, RNA in situ) PMID:21452233
- slc17a6a (solute carrier family 17 member 6a): (Adult, RNA in situ) PMID:29339520
- anos1a (anosmin 1a): (Adult, RNA in situ) PMID:22472058
- grm8b (glutamate metabotropic receptor 8b): (Adult, RNA in situ) PMID:35769333
- maoa (monoamine oxidase a): (Adult, RNA in situ) PMID:16917825
- mtnr1bb (melatonin receptor 1Bb): (Adult, RNA in situ) PMID:19966231
- grm8a (glutamate metabotropic receptor 8a): (Adult, RNA in situ) PMID:35769333
- spon1b (spondin 1b): (Adult, RNA in situ) PMID:22768035
- gad1b (glutamate decarboxylase 1b): (Adult, RNA in situ) PMID:19673006
- esr2b (estrogen receptor 2b): (Adult, RNA in situ) PMID:12021076
- gnrh3 (gonadotropin-releasing hormone 3): (Adult, immunohistochemistry) PMID:26157069
- creb1a (cAMP responsive element binding protein 1a): (Adult, immunohistochemistry) PMID:17531969
- tafa2: (Adult, RNA in situ) PMID:29339520
- id4 (inhibitor of DNA binding 4): (Adult, RNA in situ) PMID:26107416
- nes (nestin): (Larval:Days 21-29, RNA in situ) PMID:17651502
- cdh6 (cadherin 6): (Adult, RNA in situ) PMID:25612302
- th (tyrosine hydroxylase): (Juvenile:Days 30-44, RNA in situ) PMID:20017209; (Adult, RNA in situ) PMID:17941721; 3 more
- anos1b (anosmin 1b): (Adult, RNA in situ) PMID:22472058
- id3 (inhibitor of DNA binding 3): (Adult, RNA in situ) PMID:26107416
- crhbp (corticotropin releasing hormone binding protein): (Adult, RNA in situ) PMID:17436299
- esr1 (estrogen receptor 1): (Adult, RNA in situ) PMID:12021076
- prok2 (prokineticin 2): (Adult, RNA in situ) PMID:20102264
- mchr1b (melanin-concentrating hormone receptor 1b): (Adult, RNA in situ) PMID:19827161
- gfod1 (Gfo/Idh/MocA-like oxidoreductase domain containing 1): (Adult, RNA in situ) PMID:32197942
- hcrtr2 (hypocretin receptor 2): (Adult, RNA in situ) PMID:17941721
- tac3a (tachykinin precursor 3a): (Adult, RNA in situ) PMID:22430310; (Adult, RNA in situ) PMID:22689988
- id2a (inhibitor of DNA binding 2a): (Adult, RNA in situ) PMID:26107416
- cyp19a1b (cytochrome P450 family 19 subfamily A member 1b): (Juvenile:Days 45-89, immunohistochemistry) PMID:17937394; (Juvenile:Days 30-44, immunohistochemistry) PMID:17937394; 1 more
- tac1 (tachykinin precursor 1): (Adult, RNA in situ) PMID:33763023
- ntsr1 (neurotensin receptor 1 (high affinity)): (Adult, RNA in situ) PMID:31030196
- mtnr1ba (melatonin receptor type 1Ba): (Adult, RNA in situ) PMID:19966231
- adcyap1b (adenylate cyclase activating polypeptide 1b): (Adult, immunohistochemistry) PMID:29535004
- kiss2 (kisspeptin 2): (Juvenile:Days 45-89, RNA in situ) PMID:25406015; (Adult, RNA in situ) PMID:18927220; 3 more
- grid2 (glutamate ionotropic receptor delta type subunit 2): (Adult, RNA in situ) PMID:17685489
- gfod2 (Gfo/Idh/MocA-like oxidoreductase domain containing 2): (Adult, RNA in situ) PMID:32197942
- pcdh19 (protocadherin 19): (Adult, RNA in situ) PMID:25612302
- ascl1b (achaete-scute family bHLH transcription factor 1b): (Adult, RNA in situ) PMID:21452233
- hrh3 (histamine receptor H3): (Adult, RNA in situ) PMID:32743878
- nts (neurotensin): (Larval:Day 6, RNA in situ) PMID:25421126; (Adult, RNA in situ) PMID:25421126; 1 more
- crhb (corticotropin releasing hormone b): (Adult, RNA in situ) PMID:17436299
- slc2a3a (solute carrier family 2 member 3a): (Adult, RNA in situ) PMID:31507372
- neurog1 (neurogenin 1): (Adult, RNA in situ) PMID:21452233
- bpifcl (BPI fold containing family C, like): (Juvenile:Days 45-89, RNA in situ) PMID:28801581; (Adult, RNA in situ) PMID:28801581

Structure: caudal tuberal nucleus
Diencephalic nucleus which is located posterior to the paraventricular organ.
Identifier: ZFA:0000482
Synonyms: posterior tuberal nucleus
Parent terms: is a diencephalic nucleus; part of caudal tuberculum
